Organism: Drosophila melanogaster
Source: Gene Ontology annotations
Aspect: biological process
Evidence codes: IEA electronic annotation

Genes annotated directly (2):
- nub (nubbin): involved in, IEA
- vvl (ventral veins lacking): involved in, IEA

Further genes annotated to more specific terms (43):
PGRP-SA, Diap2, ush, dnr1, cad, grass, MED25, Sting, IKKbeta, PGRP-LB, Ntf-2, mir-9a, Dro, velo, Dredd, Parp1, Fadd, PGRP-SC1a, psh, SPE, PGRP-LC, sphe, Tab2, casp, lola,
ac, Gprk2, Ptip, wisp, Rel, Tak1, key, smog, mir-981, PGRP-SC1b, kay, Spt6, spz, pnr, imd, Tehao, CG4325, PGRP-SC2

GO term: regulation of antimicrobial peptide biosynthetic process
Any process that modulates the frequency, rate, or extent of antimicrobial peptide biosynthesis.
Identifier: GO:0002805
Parent terms: is a regulation of antimicrobial peptide production
Regulates: regulates antimicrobial peptide biosynthetic process
Child terms with annotated genes: negative regulation of antimicrobial peptide biosynthetic process (9); positive regulation of antimicrobial peptide biosynthetic process (36); regulation of antibacterial peptide biosynthetic process (40); regulation of antifungal peptide biosynthetic process (2)
